Disease: Opticospinal Multiple Sclerosis
Species: Homo sapiens
Database: DisGeNET, all sources
UMLS: C3711850
Class: Disease or Syndrome

Score below 0.1, mostly text-mined (7):
- HLA-DPB1 (major histocompatibility complex, class II, DP beta 1)
- AQP4 (aquaporin 4)
- HLA-DRB1 (major histocompatibility complex, class II, DR beta 1)
- MTR (5-methyltetrahydrofolate-homocysteine methyltransferase)
- PLA2G7 (phospholipase A2 group VII)
- CD2AP (CD2 associated protein)
- RBM45 (RNA binding motif protein 45)
